# cardiolipin acyl-chain remodeling

Organism: Saccharomyces cerevisiae S288C
Source: Gene Ontology annotations
Aspect: biological process
Evidence codes: IBA biological aspect of ancestor; IDA direct assay; IMP mutant phenotype

Remodeling the acyl chains of premature (de novo synthesized) cardiolipin (1,3-bis(3-phosphatidyl)glycerol), through sequential deacylation and re-acylation reactions, to generate mature cardiolipin containing high-levels of unsaturated fatty acids.

Genes annotated directly (2):
- CLD1 (carboxylic ester hydrolase): involved in, IMP PMID:19244244; IMP PMID:23637464
- TAZ1 (lysophosphatidylcholine acyltransferase): involved in, IMP PMID:14651618; IDA PMID:27268057; IBA

Identifier: GO:0035965
Synonyms: cardiolipin acyl-chain remodelling
Parent terms: is a cardiolipin metabolic process
